Organism: Homo sapiens
Source: DGIdb

Targets (12):
- BRAF (B-Raf proto-oncogene, serine/threonine kinase): JAX-CKB
- CBL (Cbl proto-oncogene): JAX-CKB
- EGFR (epidermal growth factor receptor): inhibitor; CIViC, ChEMBL, GuideToPharmacology, PharmGKB, TALC, TTD, TdgClinicalTrial
- ERBB2 (erb-b2 receptor tyrosine kinase 2): inhibitor; CGI, CIViC, ChEMBL, DoCM, FDA, GuideToPharmacology, MyCancerGenome, MyCancerGenomeClinicalTrial, OncoKB, PharmGKB, TALC, TTD, TdgClinicalTrial
- ERBB4 (erb-b2 receptor tyrosine kinase 4): inhibitor; ChEMBL
- ESR1 (estrogen receptor 1): FDA, PharmGKB
- ESR2 (estrogen receptor 2): PharmGKB
- HERC2 (HECT and RLD domain containing E3 ubiquitin protein ligase 2): DoCM
- KDR (kinase insert domain receptor): TTD
- PGR (progesterone receptor): FDA, PharmGKB
- PIK3CA (phosphatidylinositol-4,5-bisphosphate 3-kinase catalytic subunit alpha): JAX-CKB
- YES1 (YES proto-oncogene 1, Src family tyrosine kinase): DTC

Compound: NERATINIB
